Transcription factor: VAX2 (ventral anterior homeobox 2)
Species: Homo sapiens
Database: ChEA3 tissue library, lung
Content: genes co-expressed with the factor in samples of this tissue

Co-expressed genes (300):
DDX12P CTD-2139B15.1 RP11-475E11.9 AURKB PITX3 OR10AE3P RP11-474G23.1 DAP3 RP11-49P4.7 AC006486.9 RTEL1 AC005307.3 AC006538.4 GBX2 CALR3 CTB-60B18.22 PTCD3 DHX37 AC145212.1 WDR4 TROAP CTB-14A14.2 RP11-109L13.5 CDCA3 LRPPRC
WDR70 KHDC4 KIF4B BOLA2P1 EXOSC3 RPS6KB2 HCG4P5 H2BC13 AF131216.1 KLF2P3 RP5-862P8.3 SACK1D ABCC11 UNCX H2AC3P RP11-977G19.10 OR8B9P TCHH ACAD9 CHTF18 ZNRF2P3 NOP2 RCC1 PMS2P1 SRSF2
TAF13 C19orf81 AJM1 RBM15 UFSP1 GARIN5A MAP3K14 H2AC10P ADGRF3 CCDC137 HAPLN2 DNAJC11 MECR RRP7BP CTPS1 HJURP CT62 GPHN CCR10 AC004987.10 KCTD13 DAMA-236L13.20 ATXN7L2 PMS2P4 H2BC7
HOXD11 PEX14 RP11-77K12.1 PUS7 TEKT4P2 ST7L CCDC142 MMP17 ADRA2C H4C16 AC018712.2 H3C8 VSIG8 RP11-22B23.1 MYBBP1A H2AC11 GATA4 RBM19 RAD51AP1 RRM2 CDCA2 RBM14-RBM4 NUP43 PSMD1 GAPDH
HNRNPA2B1 XXBAC-BPG246D15.9 SEMA4D DDX27 RP11-96L14.8 PPAN ADCK5 EMG1 RMND1 KCNK15 WT1 PDSS1 FOXL2 SLC45A1 SPMAP2L PHOSPHO2 AC141586.5 FBF1 ITFG2 CROCCP2 BRME1 SMG5 SYCP2L ZNF786 FANCA
PUS1 LNP1 RP1-169K13.3 DNAAF19 NPHP3-ACAD11 RP11-33B1.1 RFC5 USP39 ANKRD63 DBF4B MAGOHB CDC6 DDN RBM39 H2BC15 ANAPC7 NOP58 RAD54L SRSF10 RP11-1021N1.1 RP11-196G11.1 TRPC4AP TIGAR C12orf57 TFPI2
H4C3 TRAIP ID3 DLX2 RP11-613H2.3 RNGTT RRP9 RNF121 POLR2A ISL2 NOM1 TMEM217 SHC1 IFT80 PHF20 METTL1 MAT2A CTC-512J12.6 CRH PANK4 FAM117A H2BC4 TFAP2A DDX31 NDOR1
CKS1B FAHD2A POLR3B TRMT11 AC104532.2 RP11-140C5.3 GJB7 UBE2C IGHMBP2 MELK H4C5 TGIF1 ZNF775 PAX3 WRAP53 CIP2A CLNS1A PRPF38B RPS21 FIGNL2 CLTA TAF2 INO80B RP11-53M11.5 FAM43B
PMS2 C5orf34 RNF216 RP1-34B20.21 EZH2 ABCB8 POLR1E DCUN1D4 ALG8 TMEM259 KLF14 RP1-313L4.4 TRAPPC14 THUMPD2 RP11-209A2.1 PMF1-BGLAP MNAT1 ARMH4 FAM86GP SOX3 C1orf122 SART3 IGF2BP3 FAM86HP MTG1
KCNC3 PRPF18 NUP35 NAGS H4C8 VIM CTD-3105H18.16 TRIM37 UBE2S RINT1 ZNF852 NANOGNBP3 GDF9 DIAPH3 PKMYT1 ZNF767P CDCA8 ELAC2 PIBF1 CTD-2583A14.10 BCL2L12 SDHAF4 FLAD1 FZR1 RAD1
HNRNPAB RP11-20I23.3 TPM2 DNAJA1 PPAT RP11-446E24.4 RP11-262H14.5 REEP4 EXOC6B FBXO47 FANCG MCM10 CLPB L3HYPDH CACTIN ANGPTL6 MRPS30 BUB1 SRBD1 KREMEN2 UNC93B4 PPP6R3 MATN1 MORN1 DHDDS
ZNF586 NPTX2 IQGAP3 SULT4A1 HELLS RP5-874C20.8 PFDN6 TM6SF2 TPM3 SLC4A7 RFC3 PRKDC RARRES2P11 GOSR2 UBE2T AUP1 OTP TMPOP1 NUP88 HROB ARHGEF39 MYO19 DCAF8 RNF123 ZC3HC1
